RNASEH2B-related type 1 interferonopathy
Homo sapiens, GenCC gene-disease validity submissions

Identifier: MONDO:0700257

Genes (1):
- RNASEH2B (ribonuclease H2 subunit B): definitive (autosomal recessive, ClinGen) PMID:22802351 PMID:22882256
